# Roifman-Chitayat Syndrome

Organism: Homo sapiens
Source: Rat Genome Database disease ontology annotations
Evidence codes: EXP inferred from experiment; IAGP association of genotype and phenotype

Thios disease is an autosomal recessive digenic disorder characterized by global developmental delay, variable neurologic features such as seizures, ataxia, and optic atrophy, dysmorphic facial features, distal skeletal anomalies, and combined immunodeficiency manifest as recurrent infections.

Genes annotated directly (2):
- KNSTRN (kinetochore localized astrin (SPAG5) binding protein): EXP from CTD; IAGP from OMIM
- PIK3CD (phosphatidylinositol-4,5-bisphosphate 3-kinase catalytic subunit delta): EXP from CTD; IAGP from OMIM; IAGP from ClinVar PMID:17576681; 1 more

Identifier: DOID:9000886
Synonyms: combined immunodeficiency, facial dysmorphism, optic nerve atrophy, skeletal anomalies, and developmental delay; combined immunodeficiency with faciooculoskeletal anomalies; ROCHIS; ROIFMAN-CHITAYAT SYNDROME, DIGENIC
Parent terms: is a bone development disease; is a optic nerve disease; is a syndrome; is a primary immunodeficiency disease; is a Facies; is a Developmental Disabilities
